Organism: Homo sapiens
Source: Harmonizome dataset HMDB Metabolites of Enzymes
Set type: metabolite
Association: protein-metabolite associations by manual literature curation
Measurement: association by literature curation

Genes (120):
- AGK (acylglycerol kinase)
- AKAP13 (A-kinase anchoring protein 13)
- ARAF (A-Raf proto-oncogene, serine/threonine kinase)
- ARHGAP29 (Rho GTPase activating protein 29)
- ARHGAP45 (Rho GTPase activating protein 45)
- ARHGEF2 (Rho/Rac guanine nucleotide exchange factor 2)
- ARHGEF28 (Rho guanine nucleotide exchange factor 28)
- AWAT1 (acyl-CoA wax alcohol acyltransferase 1)
- AWAT2 (acyl-CoA wax alcohol acyltransferase 2)
- BRAF (B-Raf proto-oncogene, serine/threonine kinase)
- CDC42BPA (CDC42 binding protein kinase alpha)
- CDC42BPB (CDC42 binding protein kinase beta)
- CDC42BPG (CDC42 binding protein kinase gamma)
- CDIPT (CDP-diacylglycerol--inositol 3-phosphatidyltransferase)
- CDS1 (CDP-diacylglycerol synthase 1)
- CDS2 (CDP-diacylglycerol synthase 2)
- CEL (carboxyl ester lipase)
- CHN1 (chimerin 1)
- CHN2 (chimerin 2)
- CHPT1 (choline phosphotransferase 1)
- CIT (citron rho-interacting serine/threonine kinase)
- DAGLA (diacylglycerol lipase alpha)
- DAGLB (diacylglycerol lipase beta)
- DEF8 (differentially expressed in FDCP 8 homolog)
- DGAT1 (diacylglycerol O-acyltransferase 1)
- DGAT2 (diacylglycerol O-acyltransferase 2)
- DGAT2L6 (diacylglycerol O-acyltransferase 2 like 6)
- DGKA (diacylglycerol kinase alpha)
- DGKB (diacylglycerol kinase beta)
- DGKD (diacylglycerol kinase delta)
- DGKE (diacylglycerol kinase epsilon)
- DGKG (diacylglycerol kinase gamma)
- DGKH (diacylglycerol kinase eta)
- DGKI (diacylglycerol kinase iota)
- DGKK (diacylglycerol kinase kappa)
- DGKQ (diacylglycerol kinase theta)
- DGKZ (diacylglycerol kinase zeta)
- GAL3ST1 (galactose-3-O-sulfotransferase 1)
- GMIP (GEM interacting protein)
- KSR1 (kinase suppressor of ras 1)
- KSR2 (kinase suppressor of ras 2)
- LIPC (lipase C, hepatic type)
- LIPE (lipase E, hormone sensitive type)
- LIPF (lipase F, gastric type)
- LIPG (lipase G, endothelial type)
- LPL (lipoprotein lipase)
- MOGAT1 (monoacylglycerol O-acyltransferase 1)
- MOGAT2 (monoacylglycerol O-acyltransferase 2)
- MOGAT3 (monoacylglycerol O-acyltransferase 3)
- MYO9A (myosin IXA)
- MYO9B (myosin IXB)
- PCYT1A (phosphate cytidylyltransferase 1A, choline)
- PDZD8 (PDZ domain containing 8)
- PGS1 (phosphatidylglycerophosphate synthase 1)
- PITPNM1 (phosphatidylinositol transfer protein membrane associated 1)
- PLCB1 (phospholipase C beta 1)
- PLCB2 (phospholipase C beta 2)
- PLCB3 (phospholipase C beta 3)
- PLCB4 (phospholipase C beta 4)
- PLCD1 (phospholipase C delta 1)
- PLCD3 (phospholipase C delta 3)
- PLCD4 (phospholipase C delta 4)
- PLCE1 (phospholipase C epsilon 1)
- PLCG1 (phospholipase C gamma 1)
- PLCG2 (phospholipase C gamma 2)
- PLCH1 (phospholipase C eta 1)
- PLCH2 (phospholipase C eta 2)
- PLCZ1 (phospholipase C zeta 1)
- PLEKHM1 (pleckstrin homology and RUN domain containing M1)
- PLEKHM1P1 (pleckstrin homology and RUN domain containing M1 pseudogene 1)
- PLEKHM3 (pleckstrin homology domain containing M3)
- PLPP1 (phospholipid phosphatase 1)
- PLPP2 (phospholipid phosphatase 2)
- PLPP3 (phospholipid phosphatase 3)
- PNLIP (pancreatic lipase)
- PNLIPRP1 (pancreatic lipase related protein 1)
- PNLIPRP2 (pancreatic lipase related protein 2 (gene/pseudogene))
- PNLIPRP3 (pancreatic lipase related protein 3)
- PNPLA2 (patatin like domain 2, triacylglycerol lipase)
- PNPLA3 (patatin like domain 3, 1-acylglycerol-3-phosphate O-acyltransferase)
- PNPLA4 (patatin like domain 4, phospholipase and triacylglycerol lipase)
- PRKCA (protein kinase C alpha)
- PRKCB (protein kinase C beta)
- PRKCD (protein kinase C delta)
- PRKCE (protein kinase C epsilon)
- PRKCG (protein kinase C gamma)
- PRKCH (protein kinase C eta)
- PRKCI (protein kinase C iota)
- PRKCQ (protein kinase C theta)
- PRKCZ (protein kinase C zeta)
- PRKD1 (protein kinase D1)
- PRKD2 (protein kinase D2)
- PRKD3 (protein kinase D3)
- RACGAP1 (Rac GTPase activating protein 1)
- RAF1 (Raf-1 proto-oncogene, serine/threonine kinase)
- RAPGEF2 (Rap guanine nucleotide exchange factor 2)
- RASGRP1 (RAS guanyl releasing protein 1)
- RASGRP2 (RAS guanyl releasing protein 2)
- RASGRP3 (RAS guanyl releasing protein 3)
- RASGRP4 (RAS guanyl releasing protein 4)
- RASSF1 (Ras association domain family member 1)
- RASSF5 (Ras association domain family member 5)
- ROCK1 (Rho associated coiled-coil containing protein kinase 1)
- ROCK2 (Rho associated coiled-coil containing protein kinase 2)
- SGMS1 (sphingomyelin synthase 1)
- SGMS2 (sphingomyelin synthase 2)
- SNTG1 (syntrophin gamma 1)
- STAC (SH3 and cysteine rich domain)
- STAC2 (SH3 and cysteine rich domain 2)
- STAC3 (SH3 and cysteine rich domain 3)
- TNS2 (tensin 2)
- TRPC3 (transient receptor potential cation channel subfamily C member 3)
- TRPC6 (transient receptor potential cation channel subfamily C member 6)
- TRPC7 (transient receptor potential cation channel subfamily C member 7)
- UNC13A (unc-13 homolog A)
- UNC13B (unc-13 homolog B)
- UNC13C (unc-13 homolog C)
- VAV1 (vav guanine nucleotide exchange factor 1)
- VAV2 (vav guanine nucleotide exchange factor 2)
- VAV3 (vav guanine nucleotide exchange factor 3)

Set: DG(22:4(7Z,10Z,13Z,16Z)/20:4(8Z,11Z,14Z,17Z)/0:0)
Link: http://www.hmdb.ca/metabolites/HMDB07693
